Curated Gene Ontology annotations of one organism
Evidence codes: ISS sequence or structural similarity

mitochondrial inner membrane (cellular component, GO:0005743)
- MT-CYB (Cytochrome b): located in, ISS

Organism: Acropora tenuis
